# adrenaline

Organism: Homo sapiens
Source: Harmonizome dataset GeneRIF Biological Term Annotations
Set type: biological term
Association: gene-biological term associations from literature-supported statements describing functions of genes
Measurement: association by literature curation

A catecholamine in which the aminoethyl side-chain is hydroxy-substituted at C-1 and methylated on nitrogen. (Chemical Entities of Biological Interest Ontology, CHEBI_33568)

Genes (10):
- ADRB2 (adrenoceptor beta 2)
- CHRNA6 (cholinergic receptor nicotinic alpha 6 subunit)
- CHRNB4 (cholinergic receptor nicotinic beta 4 subunit)
- COL1A2 (collagen type I alpha 2 chain)
- FGF2 (fibroblast growth factor 2)
- HEPH (hephaestin)
- LIPE (lipase E, hormone sensitive type)
- SDHB (succinate dehydrogenase complex iron sulfur subunit B)
- TGFB1 (transforming growth factor beta 1)
- TRPV1 (transient receptor potential cation channel subfamily V member 1)
